Fetal Development-L1-Horizontal Cells
Homo sapiens, Enrichr library Azimuth 2023

Set type: marker genes of a cell type
Resource: https://azimuth.hubmapconsortium.org/

Genes (9):
- CACNG3 (calcium voltage-gated channel auxiliary subunit gamma 3)
- CNTN4 (contactin 4)
- MEGF10 (multiple EGF like domains 10)
- MEGF11 (multiple EGF like domains 11)
- ONECUT1 (one cut homeobox 1)
- ONECUT2 (one cut homeobox 2)
- RORB (RAR related orphan receptor B)
- TFAP2B (transcription factor AP-2 beta)
- TNR (tenascin R)
